Gene list: Cortical amygdalar area, posterior part, medial zone, layer 2
Species: Mus musculus (genes given as human orthologs)
Database: Harmonizome dataset Allen Brain Atlas Adult Mouse Brain Tissue Gene Expression Profiles
Set type: tissue
Association: gene-tissue associations by differential expression of gene across tissues
Measurement: gene expression by in situ hybridization

High expression (1201):
INTS4, MSH3, CLSPN, POMK, ERLIN1, WWP2, CMTM4, CPD, DPM1, WDR13, MTFP1, MARCKSL1, MACC1, SDC3, TXNDC9, HRAS, PPP6R3, FYCO1, WNT1, GLT8D2, USP42, HNRNPDL, USP24, SIN3B, SMPD4,
COPS8, FSCN1, HINFP, SLC25A22, RNPEPL1, ZBTB17, PXN, VASH1, ERGIC1, FZD3, MAT2A, SIX1, AP5M1, ERC2, CLK4, YLPM1, TMLHE, PROZ, CUL1, PRRC2B, SH3PXD2B, CMPK1, CDH13, NT5C3B, SPNS2,
STAU2, SELENOK, CIMAP2, SUPT5H, CCNY, LANCL2, WDR43, TRIM24, SAMSN1, CLIP1, ENTR1, C11orf58, MTCL3, MAPKAPK2, LRRC57, SMOC1, ZBTB35, DNAJC10, COL23A1, UNC5D, SLF2, TMEM68, MARCHF5, SYT13, ANKRD10,
NCAM2, EIF4G1, ABTB1, MATK, CA8, SCN3B, ARGLU1, FOXO1, AP3M1, TSPOAP1, CDK9, YIPF5, WDR74, NOL11, CMBL, TRH, PKHD1, NDUFV3, TRUB1, LIPK, KHDRBS1, ARMC10, ALKBH2, TIA1, EIF4G3,
ERF, DACH1, GPRC6A, SLC17A4, BLTP1, NUDT3, PRKCZ, CFAP20, PTGER4, EIF3G, FBH1, KAT2A, PAK3, ST14, CLEC11A, AP3M2, TCEAL9, LRRN2, PSMD2, POFUT4, STX1A, SORBS2, INTS13, VIL1, ANKZF1,
NEURL1, ABHD16B, SCLY, RIPOR3, SLC25A23, MAEL, FAM241B, PEA15, CER1, FCSK, PLXNC1, FHIP1A, PPM1G, FKRP, GNL3L, SLC2A3, POGLUT2, PDSS1, STX12, KCTD4, EIF5A, AFG3L2, SLC30A3, RSPO3, CDC14B,
REXO2, AP2A2, RAB11FIP2, KLK12, RAB27A, MCM3AP, ATAT1, RNF167, SUGP2, LIMD2, CCDC59, ERO1A, NUP43, SLC22A1, EDAR, HNRNPC, GSDMA, CNBP, SERTM1, DPM2, GJB2, EMC4, E2F2, GRAMD1A, PSMB5,
GUK1, RAB11FIP3, HMG20A, RBP3, SH2B1, RRP7A, SLC35G6, SLC4A10, SERP2, AREL1, PHF12, DERL1, GPS2, PAQR3, EIF3B, AZIN1, TTC4, TTK, RTN4RL1, SEPTIN6, CDRT4, KCNC4, CDK7, DRP2, PJA2,
PKIA, RPRM, VPS26B, GABRA3, EPHA6, ARMC7, DBN1, NELL2, KCTD6, DBNL, RASGEF1A, SPEM1, POPDC1, SAA1, TRMT2A, ATP6AP1, NOP16, CSE1L, CAPN9, PTBP3, ARF4, RAP2A, ANKRD26, SLC16A14, SLC44A3,
MYBBP1A, SLC25A12, RNF130, PCDH17, NLE1, SDHB, SDHAF2, OTULINL, ADGRB3, DPCD, DDX25, QSOX2, UXS1, TIAL1, DENND1A, DUSP26, SARAF, MOV10, RAPGEF4, BMPR2, TM4SF4, GORASP1, STC1, TBPL1, PDCD4,
ANKRD6, MIP, AK5, FNBP4, PHF23, RPL31, GSPT2, KCNF1, PDHA1, KYNU, XRCC6, SLC15A1, ACVR2A, SSTR1, COL6A2, KLRG1, RNF121, CHCHD6, GMDS, MOXD1, PRKRIP1, TRMT5, ANKS4B, RBKS, ADCY9,
ZBTB18, SGCE, UTP4, GPRIN1, GOLM2, DCUN1D3, KNG1, ABCC6, ERCC1, SELENOT, WNT9A, PEX3, HMGCL, CPNE2, ZNF383, BOP1, FEM1A, SLC7A14, CCDC43, ZHX2, CNPY3, TCP1, FNDC7, BAZ1B, PLPPR4,
PSAP, DLG5, PPP2CA, NMT2, DUOXA2, MOAP1, VLDLR, RCC1L, SSR3, SLC44A4, MBD1, MAFF, GDAP1L1, PFKFB4, CELF3, EMC3, RXRB, BSN, RHBDF2, ATF6, EDC4, EIF2S1, RALGPS2, KDELR1, TRPV1,
KIF11, METAP2, THOC3, RNF215, ELMO2, FNDC3A, NUCKS1, GLCE, LHX2, APLN, PLEKHA1, CARM1, CPT1C, COL4A1, PLCZ1, NDN, CRLF2, PCNX1, MCEE, DCTN2, ADCY4, E2F4, LPIN3, ADCY6, SDCBP2,
PGM2L1, AIRE, KIF15, DES, BTBD9, ARHGAP17, FBXO21, GRHL1, MAPK8IP2, CHIC2, MPDU1, INPP1, SYN2, CDK5, PADI6, SF3A1, RAB7A, PROC, CNOT3, CHST15, ATAD1, DNAJB11, SF3A3, TRPC7, ASB6,
HPS1, PCDHB14, KIN, RIOX2, P2RY12, IRAK1, CCDC137, FCHO2, PAX9, TMEM116, FIZ1, TMEM183A, CIAO3, NUDT16L1, ATP5PD, ZKSCAN3, NHSL1, C19orf25, AQP7, TCF23, ZNF25, CWC22, TRIM25, DPY19L3, ZGPAT,
CCDC22, FJX1, CA4, SLCO4A1, YAP1, MACO1, PIH1D1, CPNE6, MPG, PDE6A, CNOT1, STN1, PTPN1, MYO5B, BOLL, OMG, UNC5A, PPOX, TRIM44, UBALD2, TRAPPC6B, B4GALT3, IFT172, ERCC3, ADCY3,
ARHGEF9, NDUFAF3, TBC1D10A, CSNK1G1, FILIP1, RPL19, NLRP2, MPP2, C2CD5, SEPTIN5, FTCD, CSPG4, RCL1, ILKAP, JUND, BLTP2, MED17, CENPT, PSMA1, AP2S1, C11orf65, MPZL3, HTR2B, IGSF8, MDP1,
TRHR, PBX2, CEP170B, NUP188, ARSB, CLCA1, HNRNPD, POC1A, ASXL1, EIF3D, UQCRC2, TMIE, EIF3C, ATF4, IGF2BP1, FRMD4A, EVI2B, MPRIP, GMPR2, WBP11, PSMD6, TAP2, HLCS, MCOLN2, CD2AP,
CHST1, CRIM1, LMO7, RCOR1, GTF2F1, TMOD2, R3HDM1, CENATAC, CEP15, NME8, MED29, SLC25A35, CABIN1, TRIM11, NFU1, KCTD16, COMMD3-BMI1, KRAS, RNF214, INHA, NANS, ATP6V0A2, PDK1, SWI5, UNC13B,
TCL1A, ACTR2, CLDN10, HINT2, ACTL6B, PER2, ERLEC1, REPS1, OLFML3, MRPL57, NARS2, TRAFD1, PGBDF, VPS18, ALAS1, CSRNP2, SHMT1, TASP1, ZWINT, CDO1, PIP5K1B, FFAR2, LIPH, ATP11B, NEURL4,
KLK5, PPP2R1A, NEO1, FEM1B, ARF5, CAMSAP2, PSMC3IP, ATP4A, OTOL1, CHMP1A, HSF1, NPR3, IGSF3, PKIG, TGS1, RIN1, BRINP3, HLF, EIF4ENIF1, TERT, TSPYL1, CSMD3, SIGLEC9, SPACA1, NAA16,
HNRNPK, STOML2, CDX1, DCTPP1, ANAPC16, GRXCR2, RPAIN, ANGPT2, RNF10, ELP2, SLC25A51, LRRIQ1, RNFT1, ASIC2, OSCP1, VDR, NACA, FBRS, DNAJB4, GAPVD1, GON4L, BCL9L, ABCG2, MFSD6L, LEFTY1,
ALKBH8, ANKS1B, MEGF8, ANAPC13, OXTR, TSR3, NOAZFP, EIF4EBP2, CDK19, HAUS7, PGBD1, EML6, RAC1, SERPINA6, HS3ST1, CRTC2, PRKAG2, SF3B3, MRPS17, ZSWIM3, DPPA2, RGL1, CHMP2B, SMG9, CSNK1G2,
MRPL44, KREMEN2, BEX3, NT5DC2, ITPRIP, ACKR1, TNFSF4, SNX12, TWF2, TFAP2C, APEX1, REC114, GABARAP, GSTO2, PRR14, SLC34A3, SYT17, SIDT1, DPY30, GNG7, PIWIL1, AMZ2, ZNF239, KRT1, LUC7L3,
DLGAP1, DDX54, GRIA1, JAML, YBX1, MAN1A2, NUDCD3, UPK1A, MAGEB5, NKIRAS2, TRPC6, TSPAN10, RPS7, KRT23, CNOT6L, RXRG, PCMTD2, NXNL1, ANGEL2, COPZ2, IL27, COL5A2, EFNA1, TSGA10IP, RBM20,
CDC16, TMEM38A, PDZK1, COX16, TWSG1, TMEM218, KPNA4, HOXA9, F2RL3, TIPE3, HNF1B, B3GALNT1, PEX26, PDZRN4, MANSC1, CHRNB2, ROGDI, IL17RD, SMPDL3B, THAP1, BMAL1, NUB1, CCHCR1, TRIM45, FBXO25,
AGTR1, XPO7, PIM2, MRPS18C, RAN, PLEKHF1, CENPB, HAUS3, DOK2, BUB3, TADA2A, MRPS34, DDI2, PSPH, TMEM9, AURKB, GINS3, PRPF8, MACIR, ERN2, CTSF, NADK, SLC25A43, TFAP2A, BMP15,
YPEL1, GRK3, C6orf141, SOBP, AVEN, EIF2B1, C12orf57, GTF3C1, AHSG, KRI1, CNOT8, MEIG1, TFPT, HDGF, MYT1L, TOX3, CBL, CACNB1, PIGM, FBXO16, STIM1, SLITRK5, GCC2, PLAC1, RSL24D1,
JHY, MED30, GABRB1, MSX2, RASSF8, MTSS2, ITGB8, LENEP, ABHD14B, MVP, FBXO9, NAPA, CHL1, FER, GOLGA2, RTN1, MEP1A, PPM1J, FANCE, TMEM179B, CETN3, DBR1, GABBR1, PTPN13, ELK1,
HAND1, ERCC6L2, KCNE2, IL2RG, KCNE3, YWHAG, PPP1R7, PCDHA12, BTG3, NDEL1, CTBP1, STARD7, RASSF1, CCKAR, TRAM1L1, IFI35, LMTK3, PRKCE, IQCC, DAB1, GCGR, DMWD, CDHR1, DUSP18, BPTF,
PRKAB1, FNDC3B, PGBD5, NECTIN1, CRP, AGPAT4, EIF4A3, NMI, PLXND1, IL25, TMEM221, ZNF14, PRR12, CADPS2, HSD17B10, H2BC10, TMCO4, IDE, NACC1, PLPPR5, CAMK2D, NME3, CRY2, MAPK3, MPHOSPH6,
CCRL2, DPF2, ZFP57, BROX, ESS2, LTBP4, ABL2, PDZD11, ALDH6A1, DHX30, OLIG2, ADGRL2, SHC2, SPATA2L, ICA1, TCEAL5, CCN5, RLBP1, DENR, CD200, MRPL4, CCDC181, ZPR1, RGS14, ZCCHC18,
EIF2B2, SOWAHA, MRPL27, LYPD1, NAA40, JUN, SQOR, ADAMTS13, HBS1L, MTMR10, EGR2, PPP1R1B, TRAM1, HNMT, SMAD3, ECSCR, CHIA, HENMT1, RAP1GAP2, PLCD3, ATL1, LRFN5, TSPAN13, GPR85, TRIM28,
PAH, USP16, CDC40, GDA, GABPB2, FBXO45, SLC25A26, OLFML2B, RASAL1, EPS8L3, TIMM50, SEC16A, AMIGO3, SP110, DNASE1L3, ATL2, KRT13, LY6H, ANKRD46, TMEM82, QTRT1, OGFOD1, DNAJC16, ZNF638, EIPR1,
EXO5, CYP3A5, FKBP5, CORO1A, BCL2L2, CRMP1, SLC16A2, MEF2A, PTGES3L, SNCB, CCDC42, TERF1, CCNB3, DIO3, ELP5, PABIR1, FBXL2, MCPH1, PSMD10, RPL11, UNC119B, SNX2, VARS2, KATNAL1, CCL22,
NBEA, GKAP1, ZNF362, PAM, ACOT12, TIPIN, STX5, EME1, FBXL19, HMOX2, NKAIN2, HAUS4, DIABLO, PLEKHF2, UHRF1, ASCC2, HECTD2, GNAZ, MLLT1, SKAP2, MYO1H, TSPAN7, GMIP, ADCY5, AJAP1,
FAM181B, CAVIN3, NCOR1, CD84, ZNF316, SOX8, AK9, PIGP, CYP2E1, RMND1, APOA2, TENM4, SLCO2B1, NLRP4, CASZ1, STMN1, ZDHHC6, SFPQ, MELTF, ARAP2, PUM3, SHTN1, PDXP, FBXO28, ACKR2,
CRTC1, SDCCAG8, DDX46, TCF12, GRB7, ZNF226, SPIB, POLD4, NUCB2, CTDSPL2, FKBP6, MRPL40, CELA1, HAX1, SCN2A, SSTR5, CYSLTR2, FSD2, MAP3K20, SLC19A2, UPF1, MYH3, ZNF366, CEP72, FGD4,
TTC24, SNX11, PSD, FAM162A, WIPF1, PRELID2, PPP2CB, YIPF4, GFM2, BAMBI, SLC26A8, LTF, LRRC42, POLR1G, ATP5IF1, MYLK3, BEX4, NANP, BCCIP, POLA2, MYBPC2, MET, ZNF436, STK32C, SLC46A3,
RIT1, PITX1, FAM89B, GNAT3, DNAJA4, RFX3, FHL5, RPS15A, FAM81A, ANO9, TM4SF5, HES5, SRP14, BNIP2, THRB, APOA4, ABCA8, CMKLR2, RSPO4, SLC43A1, AUP1, PDE9A, THOP1, TEX13A, SAR1A,
GDF7, RCC1, MARCHF3, UBQLN1, PUS10, GINS4, RAD54L, XPOT, BUB1, MRPL52, UGP2, COLGALT1, ZNF263, NUMA1, IFT38, MATN4, ARF6, DGAT2, ZXDC, ENTPD1, DHX57, CNOT4, ALDH18A1, STRIP1, POLD2,
MICAL2, PLSCR4, KCNG3, MICU2, KCNV2, TNRC6C, RANBP6, ESPNL, PKM, RSF1, UGGT2, PCSK2, SUSD4, GDF9, CBR3, C8orf58, CYP8B1, PPP6R1, PHTF2, NR1I3, HAUS8, PSMD14, C8orf33, MBL2, SESN3,
IKZF1, RRP9, FHL1, ADCY8, SPZ1, UBE2A, SPON2, PPP1R2, NR2F1, RRP36, ATP1A1, BCL9, PRDM11, SORBS1, PTPDC1, ZFAND3, MATN1, ARHGEF5, TNFAIP6, TMUB2, SNU13, TMEM100, REEP5, MMP11, APP,
PPP2R5B, ARSA, XKR8, MXD3, N4BP2L1, SLC27A1, CRISPLD1, NSD2, DHX32, PITX3, MAU2, FGF13, DMRTB1, HTR3A, DCAF15, MARK3, SENP2, TLR1, EEFSEC, PQBP1, WSB1, CDCA4, MKLN1, KCNQ1, PTH2R,
RPS6KA6, MRPL53, NOL4L, GRN, PYROXD1, SEC63, AGA, PRKG1, LPO, FAHD1, TXK, POU2AF1, RFC5, GNAT2, LGALSL, UBIAD1, SLC3A1, CENPN, KPNA3, CSNK1A1, UBQLN4, SNAP29, TMEM87A, NOP2, CD247,
NAA15, FUT2, PNLIPRP2, OSBPL11, PARP6, PELO, SULT1C2, RNF144B, MESP1, MRPS31, FXN, HNRNPUL2, SOST, OTOG, AP2M1, KIAA0825, MICAL3, RPL22, SDS, LAT, TERF2IP, RPL27, PTPMT1, B3GNT4, NPTX1,
ZNF292, OSBPL6, PCGF5, L3MBTL3, SLC15A2, STRC, PRPF19, NDUFS3, CTDSP2, BIRC5, TRMT1, UGT2B10, PECR, FKBP1A, FOXB1, IL17B, DNM2, EDARADD, FAT4, PNCK, UNC119, COL7A1, C15orf40, P3H1, FOXJ3,
TRPC4AP

Low expression (407):
CCR4, SHCBP1, C9orf50, EDN1, UGT8, PLEKHG3, MSX1, FLYWCH2, CHML, PCGF2, LNPEP, CLDN11, WDR54, SYT15, GFER, TENT5D, ARHGAP5, PHACTR4, TRIM66, F11, PHGDH, CDH20, ERBB3, TSC22D3, COX5A,
GPX4, CSF1, SLC12A2, ERGIC2, CAPN5, NIPAL4, INPP5F, CYP2F1, RAD50, MAP7D1, KLHDC8A, OR4K2, LRRC10B, GREM1, NSMAF, SYT3, NALCN, KCNH2, FBXO22, EIF4A2, PCDHB11, TMEM33, CD248, DNHD1, SCN1A,
NDUFA10, SPESP1, ESAM, HERPUD1, FGF18, VWA8, ABCA7, DENND6A, SULT4A1, GOLPH3, NSG1, MYO1A, OPALIN, FGF1, REG3A, FSD1, GIP, RPS4Y1, CCM2, CADPS, DCAF8, TMEM41B, NFASC, IDH3G, INPP5A,
DCDC2, ALDH2, NR1I2, CLASP2, CLIC4, IQSEC1, SUCLG1, DMAP1, TUBB4A, NEFL, UQCR10, MSI1, ASPA, SPSB1, SPOP, PI4K2A, QDPR, DDR1, SLC30A5, PODXL2, PSMD7, IWS1, PDIA6, ACP6, ZSWIM9,
ST8SIA1, ARHGAP35, CSRP1, CAPZB, IL17RE, HSP90B1, TUBA3E, ACTG2, COL27A1, RIPPLY2, CST3, SUCLA2, COPA, SLC18A3, CLDN5, MAG, DNAJC11, DIP2B, LGI3, RRAGC, ZSWIM2, LPAR1, BMX, KRT31, PCDHB8,
RPRD1B, CCP110, ANXA5, NDUFA12, IDH3B, SNX14, LOC101928991, PARVB, MVB12A, ATP6V1G1, SLC7A10, PCDH10, SIRT2, MCAM, TOM1L2, DDX42, H1-6, PSAT1, CIZ1, NFAT5, LDLRAD3, CLDN22, FLT3, PIDD1, TSPAN3,
PSTPIP2, ACVRL1, IGLON5, HAPLN4, RASA4, RC3H1, HELQ, PKIB, ANTKMT, G6PD, SOD1, CEP164, PPP1R14A, NDUFAB1, RUFY2, PNN, CA2, CXXC4, PSMB1, LAMA3, CARMIL1, CDC50A, CHCHD10, TANGO6, SIK3,
TMEM250, TSPAN2, MBP, VCL, KIF5A, URGCP, ANO10, FAU, ACTR1A, TMEM169, SNAP47, PSMC6, KIF13A, ITPK1, TPST1, FNBP1, PCDHB2, TRIM6-TRIM34, LHFPL6, SBK3, PAQR8, FBXO3, TREML1, FAM227A, SPAG16,
DRG1, KIFC3, C1QL4, NDUFB5, RGS5, MCMDC2, LIPF, LGI4, KLHL9, SNPH, NUDT18, KCNJ10, DESI1, PLCL1, MAP7D2, PNPLA6, ZNF385A, NCCRP1, EOGT, DDX50, PRKCB, TMEM192, GATM, DBX1, TTYH2,
FHOD3, HNRNPR, DDRGK1, CNTN2, CLUH, ISY1-RAB43, ADPRH, OSBPL9, SLC28A3, SLC26A5, BCAS3, PLCB4, SF3B2, LPAR6, UBTF, FCN1, PCDHGB3, SPAST, UROD, SERINC3, DCTN1, CKAP5, MAST2, FAM20C, RTN3,
TJAP1, RPS6KB2, RND3, DNAH12, PPIG, VAMP3, FADS6, ADGRF4, MED21, TIMM13, CTSV, EDIL3, GAB1, KLC4, BCL2L1, GOLIM4, PLBD2, HYKK, GNRHR, PPARD, OPTC, HPSE, SLC15A4, GPRC5B, OGDHL,
ADAMTSL3, SEPTIN4, EPHB1, UNC5B, KAT5, STK36, TPST2, PRRC2C, ATP5F1C, KL, GBF1, CLEC5A, LYPLA1, PMM2, VDAC1, GPANK1, DCK, MAP1B, TNS1, TTBK2, MOG, METTL3, TSPAN17, GPM6A, CNTNAP2,
NDUFA6, PHLPP1, SNUPN, RNF112, DEPDC5, ZNF23, RING1, HIVEP1, TRIM16, PDE7A, CHGB, CFAP77, MOCS2, SPATA31F1, COL11A2, MSANTD4, NTRK2, SLC24A2, ZDHHC9, FNDC5, CPM, CPEB2, PPP1R3F, PLEKHH1, ATOSB,
ZFP30, ALDOA, FBXO33, KCNS3, SLC25A39, MOBP, BOK, IGSF9B, MNS1, FAM170A, GPR37L1, PHB2, SNAPIN, HSPA9, CDH18, PAQR5, TAGLN3, MEN1, GEMIN6, TCIRG1, ABCD3, SOD3, AMIGO1, FAM114A2, CNTNAP1,
SPARCL1, RASGRP4, ARFGEF2, OR10W1, PTAR1, ZBTB45, TLCD3B, ARRB1, RASAL3, KCNA2, CHCHD2, ABAT, TRAP1, LGMN, CNPPD1, VPS29, EXOC6B, ARHGEF10L, ABCF2, CCDC120, SLC27A4, IL6ST, PHF1, PPP1R10, ZPBP,
COXFA4, STIP1, PDCL, OAT, ADIPOR2, POLA1, SLC35A5, HIPK2, DDX19B, SNX29, NIF3L1, SLC24A5, NUP98, HSPA4, INSL6, ACSL3, GHITM, STRBP, ALMS1, TNNT1, GTF2IRD1, NDRG1, SERPINB7, B3GALNT2, BPGM,
HSP90AB1, NDE1, STON2, MKNK1, UGT3A1, ERN1, RTRAF
